Organism: Homo sapiens
Source: miEAA, Cellular miRNAome Highly expressed mature

microRNAs (10):
hsa-miR-30a-5p, hsa-miR-26a-5p, hsa-miR-22-3p, hsa-miR-10b-5p, hsa-let-7f-5p, hsa-miR-21-5p, hsa-let-7a-5p, hsa-miR-100-5p, hsa-miR-143-3p, hsa-miR-27a-3p

microRNA set: Highly expressed in Mesenchymal stem cell derived amnion
